# myxomatous

Organism: Homo sapiens
Source: Harmonizome dataset GeneRIF Biological Term Annotations
Set type: biological term
Association: gene-biological term associations from literature-supported statements describing functions of genes
Measurement: association by literature curation

Genes (7):
- BGN (biglycan)
- BMP4 (bone morphogenetic protein 4)
- DCN (decorin)
- FLNA (filamin A)
- TGFB1 (transforming growth factor beta 1)
- TGFB2 (transforming growth factor beta 2)
- VCAN (versican)
